Organism: Canis lupus familiaris
Source: Gene Ontology annotations
Aspect: biological process
Evidence codes: IEA electronic annotation

Genes annotated directly (1):
- SLC30A3 (solute carrier family 30 member 3): involved in, IEA

GO term: zinc ion import into lysosome
The directed import of zinc(2+) from the cytosol, across an organelle membrane, into a lysosome.
Identifier: GO:0140916
Parent terms: is a lysosomal transport; is a vacuolar transmembrane transport; is a zinc ion import into organelle
